GO term: growth factor binding
Species: Rattus norvegicus
Database: Gene Ontology annotations
Description: Binding to a growth factor, proteins or polypeptides that stimulate a cell or organism to grow or proliferate.
Identifier: GO:0019838
Parent terms: is a protein binding
Child terms with annotated genes: insulin-like growth factor binding (18); fibroblast growth factor binding (27); interleukin-1 binding (7); interleukin-10 binding (1); interleukin-11 binding (4); interleukin-2 binding (3); interleukin-3 binding (1); interleukin-6 binding (2); interleukin-9 binding (1); hepatocyte growth factor binding (1); vascular endothelial growth factor binding (6); neuregulin binding (5); neurotrophin binding (13); platelet-derived growth factor binding (11); epidermal growth factor binding (3); transforming growth factor beta binding (27)
Aspect: molecular function
Evidence codes: IBA biological aspect of ancestor; IDA direct assay; IEA electronic annotation; IMP mutant phenotype; IPI physical interaction; ISO sequence orthology; ISS sequence or structural similarity; TAS traceable author statement

Genes annotated directly (21):
- Acvr1b (activin A receptor type 1B): contributes to, ISO
- Acvr1c (activin A receptor type 1C): enables, ISS; ISO
- Axl (Axl receptor tyrosine kinase): enables, TAS PMID:11290560
- Bmpr2 (bone morphogenetic protein receptor type 2): enables, IDA PMID:11044210
- Dusp1 (dual specificity phosphatase 1): enables, IPI with Reg1a PMID:18929742
- Epha5 (EPH receptor A5): enables, IPI with UniProtKB:P52797 PMID:22568954; IPI with UniProtKB:P52801 PMID:22568954
- Erbb2 (erb-b2 receptor tyrosine kinase 2): contributes to, ISO
- Flt1 (Fms related receptor tyrosine kinase 1): enables, IPI with RGD:731072 PMID:17651752; IBA; ISO
- Flt4 (Fms related receptor tyrosine kinase 4): enables, IMP PMID:11683876; IBA; ISO
- Ghrhr (growth hormone releasing hormone receptor): enables, IBA; IEA; ISO
- Il6st (interleukin 6 cytokine family signal transducer): contributes to, ISO | enables, ISO
- Kdr (kinase insert domain receptor): enables, IPI with RGD:731072 PMID:9160888; IMP PMID:9442048; IEA; IBA; 1 more
- Kit (KIT proto-oncogene receptor tyrosine kinase): enables, IEA
- Pdxp (pyridoxal phosphatase): enables, IPI with Reg1a PMID:18929742
- Reg3b (regenerating family member 3 beta): enables, IPI with Reg1a PMID:10662590
- Rpl37 (ribosomal protein L37): enables, IPI with Reg1a PMID:18929742
- Rpl37l1 (ribosomal protein L37-like 1): enables, IPI with Reg1a PMID:18929742
- Sdcbp (syndecan binding protein): enables, IPI with RGD:736273 PMID:11152476
- Tek (TEK receptor tyrosine kinase): enables, IPI with Angpt1 PMID:15714275
- Tgfbr1 (transforming growth factor, beta receptor 1): contributes to, ISO
- Vegfa (vascular endothelial growth factor A): enables, IPI with Ptn PMID:17881084

Genes annotated directly: enables, ISO (11):
- Epha8 (Eph receptor A8)
- Ghr (growth hormone receptor)
- Acvr2b (activin A receptor type 2B)
- Acvr1 (activin A receptor type 1)
- Osmr (oncostatin M receptor)
- Epha3 (Eph receptor A3)
- Erbb3 (erb-b2 receptor tyrosine kinase 3)
- Lifr (LIF receptor subunit alpha)
- A2m (alpha-2-macroglobulin)
- Acvr2a (activin A receptor type 2A)
- Nog (noggin)

Genes annotated directly: enables, IEA; ISO (4):
Epha2 Epha7 Nkd2 Nrp1

Genes annotated directly: enables, IBA (4):
- Csf1r (colony stimulating factor 1 receptor)
- Fgfbp1 (fibroblast growth factor binding protein 1)
- Fgfbp3 (fibroblast growth factor binding protein 3)
- Flt3 (Fms related receptor tyrosine kinase 3)

Further genes annotated to more specific terms (107):
- Acvrl1 (activin A receptor like type 1)
- Agrn (agrin)
- Api5 (apoptosis inhibitor 5)
- Cd36 (CD36 molecule)
- Cd36l1 (CD36 molecule like 1)
- Cep57 (centrosomal protein 57)
- Chrdl1 (chordin-like 1)
- Cntfr (ciliary neurotrophic factor receptor)
- Col1a1 (collagen type I alpha 1 chain)
- Col1a2 (collagen type I alpha 2 chain)
- Col2a1 (collagen type II alpha 1 chain)
- Col3a1 (collagen type III alpha 1 chain)
- Col4a1 (collagen type IV alpha 1 chain)
- Col5a1 (collagen type V alpha 1 chain)
- Col6a1 (collagen type VI alpha 1 chain)
- Cxcl13 (C-X-C motif chemokine ligand 13)
- Dear (dual endothelin 1, angiotensin II receptor)
- Egfr (epidermal growth factor receptor)
- Eng (endoglin)
- Fgfr1 (Fibroblast growth factor receptor 1)
- Fgfr2 (fibroblast growth factor receptor 2)
- Fgfr3 (fibroblast growth factor receptor 3)
- Fgfr4 (fibroblast growth factor receptor 4)
- Fgfrl1 (fibroblast growth factor receptor-like 1)
- Fibp (FGF1 intracellular binding protein)
- Fstl4 (follistatin-like 4)
- Furin (furin (paired basic amino acid cleaving enzyme))
- Glg1 (golgi glycoprotein 1)
- Gpc1 (glypican 1)
- Hap1 (huntingtin-associated protein 1)
- Hax1 (HCLS1 associated protein X-1)
- Hspa9 (heat shock protein family A (Hsp70) member 9)
- Hyal2 (hyaluronidase 2)
- Igf1r (insulin-like growth factor 1 receptor)
- Igf2r (insulin-like growth factor 2 receptor)
- Igfals (insulin-like growth factor binding protein, acid labile subunit)
- Igfbp1 (insulin-like growth factor binding protein 1)
- Igfbp2 (insulin-like growth factor binding protein 2)
- Igfbp3 (insulin-like growth factor binding protein 3)
- Igfbp4 (insulin-like growth factor binding protein 4)
- Igfbp5 (insulin-like growth factor binding protein 5)
- Igfbp6 (insulin-like growth factor binding protein 6)
- Igfbp7 (insulin-like growth factor binding protein 7)
- Igfbpl1 (insulin-like growth factor binding protein-like 1)
- Il10ra (interleukin 10 receptor subunit alpha)
- Il11ra1 (interleukin 11 receptor subunit alpha 1)
- Il1r1 (interleukin 1 receptor type 1)
- Il1r2 (interleukin 1 receptor type 2)
- Il1rap (interleukin 1 receptor accessory protein)
- Il1rn (interleukin 1 receptor antagonist)
- Il2ra (interleukin 2 receptor subunit alpha)
- Il2rb (interleukin 2 receptor subunit beta)
- Il2rg (interleukin 2 receptor subunit gamma)
- Il3ra (interleukin 3 receptor subunit alpha)
- Il6r (interleukin 6 receptor)
- Il9r (interleukin 9 receptor)
- Insr (insulin receptor)
- Itga6 (integrin subunit alpha 6)
- Itgav (integrin subunit alpha V)
- Itgb3 (integrin subunit beta 3)
- Itgb4 (integrin subunit beta 4)
- Kazald1 (Kazal-type serine peptidase inhibitor domain 1)
- Kl (Klotho)
- Klb (klotho beta)
- LOC134486712 (platelet glycoprotein 4-like)
- Lrp2 (LDL receptor related protein 2)
- Lrrc32 (leucine rich repeat containing 32)
- Ltbp1 (latent transforming growth factor beta binding protein 1)
- Ltbp3 (latent transforming growth factor beta binding protein 3)
- Ltbp4 (latent transforming growth factor beta binding protein 4)
- Ngfr (nerve growth factor receptor)
- Nradd (neurotrophin receptor associated death domain)
- Nrros (negative regulator of reactive oxygen species)
- Ntf3 (neurotrophin 3)
- Ntrk1 (neurotrophic receptor tyrosine kinase 1)
- Ntrk2 (neurotrophic receptor tyrosine kinase 2)
- Ntrk3 (neurotrophic receptor tyrosine kinase 3)
- Pcsk6 (proprotein convertase subtilisin/kexin type 6)
- Pdgfa (platelet derived growth factor subunit A)
- Pdgfb (platelet derived growth factor subunit B)
- Pdgfra (platelet derived growth factor receptor alpha)
- Pdgfrb (platelet derived growth factor receptor beta)
- Ptn (pleiotrophin)
- Ptprz1 (protein tyrosine phosphatase, receptor type Z1)
- Pzp2 (PZP alpha-2-macroglobulin like 2)
- Rps19 (ribosomal protein S19)
- Rps2 (ribosomal protein S2)
- S100a13 (S100 calcium binding protein A13)
- Scn11a (sodium voltage-gated channel alpha subunit 11)
- Scn5a (sodium voltage-gated channel alpha subunit 5)
- Sec61b (SEC61 translocon subunit beta)
- Shc1 (SHC adaptor protein 1)
- Smn1 (survival of motor neuron 1, telomeric)
- Sort1 (sortilin 1)
- Srpx2 (sushi-repeat-containing protein, X-linked 2)
- Tgfb3 (transforming growth factor, beta 3)
- Tgfbr2 (transforming growth factor, beta receptor 2)
- Tgfbr3 (transforming growth factor beta receptor 3)
- Tgfbr3l (transforming growth factor beta receptor 3 like)
- Thbs1 (thrombospondin 1)
- Trim16 (tripartite motif-containing 16)
- Tsku (tsukushi, small leucine rich proteoglycan)
- Ttc27 (tetratricopeptide repeat domain 27)
- Twsg1 (twisted gastrulation BMP signaling modulator 1)
- Vasn (vasorin)
- Wfikkn1 (WAP, follistatin/kazal, immunoglobulin, kunitz and netrin domain containing 1)
- Wfikkn2 (WAP, follistatin/kazal, immunoglobulin, kunitz and netrin domain containing 2)
